GO term: ureidoglycine aminohydrolase activity
Species: Pseudomonas aeruginosa PAO1
Database: Gene Ontology annotations
Description: Catalysis of the reaction: (S)-2-ureidoglycine + H2O = (S)-ureidoglycolate + NH4+.
Identifier: GO:0071522
Parent terms: is a hydrolase activity, acting on carbon-nitrogen (but not peptide) bonds, in linear amidines
Aspect: molecular function
Evidence codes: IBA biological aspect of ancestor; IEA electronic annotation

Genes annotated directly (1):
- PA1140 (hypothetical protein): enables, IEA; IBA
